Set: Open wound of ear
Species: Homo sapiens
Database: Enrichr library PheWeb 2019
Set type: genes mapped to variants associated with a trait
Resource: http://pheweb.sph.umich.edu/

Genes (16):
- ABCB7 (ATP binding cassette subfamily B member 7)
- ANKS1B (ankyrin repeat and sterile alpha motif domain containing 1B)
- CHIC1 (cysteine rich hydrophobic domain 1)
- CNBD1 (cyclic nucleotide binding domain containing 1)
- DHX35 (DEAH-box helicase 35)
- DMRTA1 (DMRT like family A1)
- KDR (kinase insert domain receptor)
- LGALS14 (galectin 14)
- NEXMIF (neurite extension and migration factor)
- RLIM (ring finger protein, LIM domain interacting)
- SLC16A2 (solute carrier family 16 member 2)
- SLC39A10 (solute carrier family 39 member 10)
- TPK1 (thiamin pyrophosphokinase 1)
- USP25 (ubiquitin specific peptidase 25)
- ZCCHC13 (zinc finger CCHC-type containing 13)
- ZNF777 (zinc finger protein 777)
